GO term: sclerotome development
Species: Gallus gallus
Database: Gene Ontology annotations
Description: The progression of the sclerotome over time, from its initial formation to the mature structure. The sclerotome is the portion of the somite that will give rise to a vertebra.
Identifier: GO:0061056
Parent terms: is a mesenchyme development; part of somite development
Aspect: biological process
Evidence codes: IEA electronic annotation; IEP expression pattern; NAS non-traceable author statement

Genes annotated directly (5):
- A0A8V0Z636: involved in, IEA
- PAX1 (paired box 1): involved in, NAS PMID:9473323
- PTN (pleiotrophin): involved in, IEP PMID:19526365
- SCX (scleraxis bHLH transcription factor): involved in, IEP PMID:15253939
- SFRP2 (secreted frizzled related protein 2): involved in, IEA
